TAGAP (Homo sapiens): relations recorded in MSigDB transcription factor motif sets

TAGAP has its expression controlled by CBFA2T2; CBFA2T3; CEBPA; FOXF2; FOXO4; LEF1; MYOD1; NR3C1; RUNX1; SP1; TCF3; VSX1.